Organism: Gallus gallus
Source: Gene Ontology annotations
Aspect: biological process
Evidence codes: IEA electronic annotation

Genes annotated directly (2):
- METTL16 (methyltransferase like 16): involved in, IEA
- QKI (QKI, KH domain containing RNA binding): involved in, IEA

GO term: negative regulation of 3'-UTR-mediated mRNA stabilization
Any process that stops, prevents or reduces the frequency, rate or extent of 3'-UTR-mediated mRNA stabilization.
Identifier: GO:1905869
Synonyms: down regulation of 3'-untranslated region-mediated mRNA stabilization; down regulation of 3'-UTR-mediated mRNA stabilization; down-regulation of 3'-untranslated region-mediated mRNA stabilization; down-regulation of 3'-UTR-mediated mRNA stabilization; downregulation of 3'-untranslated region-mediated mRNA stabilization; downregulation of 3'-UTR-mediated mRNA stabilization
Parent terms: is a negative regulation of biological process; is a positive regulation of mRNA catabolic process; is a regulation of 3'-UTR-mediated mRNA stabilization
Regulates: negatively regulates 3'-UTR-mediated mRNA stabilization
